positive regulation of lung blood pressure
Rattus norvegicus, Gene Ontology annotations

The process that increases the force with which blood travels through the lungs.

Identifier: GO:0061766
Synonyms: positive regulation of pulmonary blood pressure
Parent terms: is a regulation of lung blood pressure
Aspect: biological process
Evidence codes: IC inferred by curator; IMP mutant phenotype

Genes annotated directly (4):
- Mir106a (microRNA 106a): involved in, IC (occurs in pulmonary artery) PMID:22161164
- Mir17 (microRNA 17): involved in, IC (occurs in pulmonary artery) PMID:22161164
- Mir199a2 (microRNA 199a-2): involved in, IMP PMID:27038547
- Mir27b (microRNA 27b): acts upstream of, IMP PMID:25795136
